Organism: Drosophila melanogaster
Source: Alliance of Genome Resources disease annotations
Evidence codes: IEA electronic annotation

Associated genes (1):
- AnxB11 (Annexin B11): implicated via orthology, IEA based on ANXA11 (Hsa)

Disease: inclusion body myopathy and brain white matter abnormalities
An inclusion body myopathy with Paget disease of bone and frontotemporal dementia that is characterized by proximal limb girdle muscle weakness affecting the lower and upper limbs and resulting in gait difficulties and scapular winging and that has material basis in heterozygous mutation in the ANXA11 gene on chromosome 10q22.
Identifier: DOID:0081121
Synonyms: IBMWMA; MSP6; multisystem proteinopathy 6
Parent terms: is a autosomal dominant disease; is a inclusion body myopathy with Paget disease of bone and frontotemporal dementia; is a Leukoencephalopathies
